Gene set: Declive (VI), granular layer
Species: Mus musculus
Database: Enrichr library Allen Brain Atlas
Set type: genes expressed above or below the brain average in a brain structure
Resource: http://www.brain-map.org/

Up-regulated or higher (301):
Homer3, Phc2, Elovl2, Hcn4, Hdac8, Metrn, Hepacam, Appl2, Sfxn5, Fuz, Zfp687, Prag1, Stk17b, Septin2, Gal3st2, MRGPRX4, Rps6ka1, H4c16, Reln, Smarcd2, Gnpda2, Git2, Ppfia1, Dnajc3, Arhgap5,
Tmem109, Plxdc1, Radil, Treml1, Btg1, Lcat, Neurod1, Strn3, Atp2a3, Rims2, Pbx1, B3gnt5, Bdkrb1, Polr3k, Frem1, Txlnb, Timp4, Cadm3, Ttll5, Bcar1, Impdh1, Slc9a3, C2ORF88, Ydjc, Fam107a,
Popdc2, Prex2, B3galnt2, Mmp25, Erc1, Col18a1, Exph5, Max, Foxp4, Chn2, Cep295nl, Dnm3, Chd7, Kcnt1, Pogk, Pax6, Pcp2, Hdac10, Rdh11, Abcd3, Dap, Rps6kb2, Nwd1, Pcsk6, Grin2c,
Fam117a, Gli1, Lhpp, Tjp2, Gria4, Gprc5c, Celsr1, Syne1, Gpr63, Cnksr3, Plau, Pdcl, Rnf19b, Slc25a18, Hipk2, Mpeg1, Aph1b, Odf2, Pcdhgc3, Slc41a3, Efhb, Kit, Zfp775, Prss57, Asph,
CYP4F12, Catsper1, Slc20a2, Tnc, Fam107b, Mpzl1, Kcnk10, Aff1, Pals2, ZNF780B, Arhgap28, Pkhd1l1, Hk2, Pcbp4, Wnt4, Specc1, Hspa12b, Gab2, Mier3, Hif3a, Dao, Khsrp, Cdkn1b, Unk, Mlph,
Itga2, Wnt3, Slc9a5, Lgr4, Pde5a, Rprd1b, Phactr3, Ubn2, Arap1, Tbx3, Cdh15, Triobp, Ntn1, Cherp, En2, Hopx, Astn2, Nobox, Hbegf, Ptprr, Mmp24, Snrk, C3ORF18, Avpr1a, Acsbg1,
Mapkbp1, Cbln1, Kitl, Dytn, Galnt13, Gdf10, Grm4, Rgl3, Acot2, Fam78b, Calhm2, Mier1, Dpf3, KIAA1377, Tst, Mybpc3, Foxd4, G6pdx, Mybpc1, Kcnk1, Lxn, Kcnn3, Slc1a6, Nkain4, Cbln3,
Pim1, Uap1l1, Rnh1, Tut4, Zpbp, Il16, Tmem179b, Selenom, Trpc3, Coro2b, Pi16, Hes3, Prpf38b, Pkp3, C1ORF21, Cdc42bpa, Pspc1, Nbr1, Lin28a, Them4, KIAA2026, Tmem80, Slc4a4, Ddb2, Cdc42ep4,
Mtus1, Lgi4, Wiz, Smg1, Pla2g2e, Fgf7, Dusp10, Zic2, Hsd11b1, Slc7a10, Pepd, Casq2, Cep72, CCL3L3, Opn3, Cep76, Ebf1, Pnma3, Pcgf2, Dgkd, St3gal2, Syvn1, Evx2, Galm, Slc35c1,
Zkscan17, Khnyn, Tfcp2l1, Creg1, Ptprz1, Dock11, Nexn, Lhx1, Mcc, Itpripl2, Zic1, Ggn, Arhgap31, Fgd3, Spry3, Inpp5e, Iglon5, C20ORF173, Vim, Slc35e4, Myorg, ZNF799, Npas3, Htr1b, Ptch1,
Cbll1, Gng13, Kcnc1, Dusp5, Boc, Ildr1, Cd300a, Ppargc1b, Alkbh4, LOC100507656, Grik2, Dkk4, Sult6b1, Smc3, Gpr180, H2az2, Sestd1, Ppp6r2, A2m, Ptprm, Pkd2l2, Alpk2, Plp2, Grid2, C15ORF39,
Or1l8, Vgll2, Cep120, Slc7a7, C3ORF58, Sned1, Prss37, Lrrk1, Psd2, Paqr6, Lin7a, Nat8b-ps, Tex261, Dipk1c, Gipc2, Ablim1, Cntn6, Prdm16, Slc22a4, Man2a2, Als2, Rcor2, Prps1l1, Card6, Pitpnm1,
Rnf112

Down-regulated or lower (300):
Adck1 Agbl4 Agpat4 Ak5 Mak Amacr Ankrd10 Ankrd6 Ap2m1 Hap1 Arf5 Arfgef2 Arhgap4 Arhgdig Armc5 Arpc1a Arpc1b Arr3 Aspdh Asphd2 Atg16l2 Atg4a Atl1 Atp8b2 Rad54l
Atxn7l3b Bag2 Bcl2l2 Bend5 Bscl2 Btrc C19ORF44 C3ORF52 C5ORF30 C5ORF45 Cacna1h Cacna2d1 Camta1 Capn7 Carmil3 Cartpt Cbln2 Cbln4 Ccdc28a Cd1d1 Cd200 Cdh8 Cdk4 Cdk9 Cdkn2c
Cdrt4 Cep63 Chrm3 Chrna7 Chst1 Clcf1 Cmas Cnnm3 Cnot10 Cog2 Col16a1 Comt Coro2a Cox7a2 Cox7a2l Cpne6 Creb5 Crtac1 Csk Csmd3 Csnk1e Cstf2 Cyp51 Dbnl Dcxr
Ddhd1 Ddx39a Dedd Dennd1b Dhx30 Dkk3 Dnajc13 Dpysl3 Drc3 Dusp26 Dync1li1 Dynll1 Eml2 Enah Ephb6 Erbb4 Erh Evi2b Evl Exosc2 Exosc7 F8 Fabp3 Fabp5 FAM205A
Fam98c Fbxl2 Fbxo9 Fdft1 Fdps Fmo1 Frat1 Fstl5 Fto Ftsj3 Fuca2 Fxyd7 Gabra3 Galns Gga2 Gnb2 Gne Gpc1 Gpc3 Gpx4 Gtpbp4 Hbs1l Hdac3 Hectd2 Herc2
Hk1 Hnrnpd Homer2 Hook2 Hprt1 Hs6st3 Hsf4 Hsp90ab1 Htr1a Htr2a Ica1l Ids Inpp5f Irx3 Itga10 Itga2b Kcnt2 Khk KIAA0895 KIAA1024L KIAA1598 Kif1a Klhdc8a Klhl21 Lime1
Lingo1 Lmbr1 Lmbrd1 Lmna Lrrc7 Lta4h Ly6h Marcksl1 Matk Mc4r Memo1 Mest Mmachc Mns1 Pfn2 Mrm2 Mtif2 Mycbp2 Myh11 Myl6 N4bp2l1 N4bp2l2 Nck2 Necab2 Nfx1
Nol12 Nol3 Nop56 Nrp2 Nrsn1 Nsun2 Ntpcr Nudc Nudt15 Oprl1 Osgin1 Pak3 Pam Pcdh11x Pcdha7 Pcyox1 Pdlim7 Pecr Pex12 Phka2 Pip4k2a Pla2g6 Pld3 Plk4 Pllp
Pnoc Ppm1e Ppp2r1a Prkar1b Psma7 Ptgr2 Rab27b Rabepk Ralyl Rasgrf2 Rcan2 Rcc1 Rdx Rerg Resp18 Rexo2 Rfc4 Rgs11 Rgs17 Rgs4 Robo1 Rpl23 Rpl35a Rpl5 Rpl6
Rps15 Rps16 Rps19 Rps21 Rps23 Rps24 Rps25 Rps28 Rps8 Rrp7a Rtkn S100pbp Scarb2 Sec61a2 Sema6a Sgsm1 Sgsm2 Shoc2 Slc1a1 Slc22a17 Slc25a10 Slc25a11 Slc25a12 Slc6a7 Slit2
Smurf1 Snapc1 Snca Sntg1 Sod1 Spats2 Ssbp4 Ssh3 Stk32c Stmn1 Swi5 Syngr3 Tac1 Tbc1d14 Tcea2 Tceal6 Tceal9 Tdrd7 Terf1 Tfcp2 Tgif2lx1 Thap4 Thoc3 Tmem179 Tmem53
Tox3 Tra2b Tro Trpc4ap Tsen34 Ttc39a Tuba1b Twsg1 Txndc5 Uchl1 Uckl1 UGT1A3 Usp11 Vsnl1 Vwa5b2 Wdr4 Wdr47 Wdr6 Wsb1 Zcchc12 Zdbf2 Zdhhc20 Zfp366 Zfp410 ZNF483
